# ATG14

Organism: Homo sapiens
Source: miEAA, NPInter mature

microRNAs (7):
- hsa-miR-15a-3p
- hsa-miR-15b-3p
- hsa-miR-16-1-3p
- hsa-miR-195-3p
- hsa-miR-424-3p
- hsa-miR-497-3p
- hsa-miR-6838-5p
